Organism: Homo sapiens
Source: ChEA3 tissue library, urinary
Content: genes co-expressed with the factor in samples of this tissue

Co-expressed genes (300):
OR52H2P ENPP7P1 PARP4P3 CTC-295J13.3 RP11-382B18.5 RFPL1 DEFB109B IDSP1 TRGV2 PFN1P4 RP11-303G3.6 GPR79P FAM238A AC005779.2 RP11-402G3.5 RP11-98L12.2 CCDC192 RP11-403P17.5 PPP1R2P1 ADAM20P1 RP11-506K19.1 AF011889.5 CTD-2313N18.7 TEX21P LGALS9DP
AC131097.4 PFN1P6 RP11-402G3.3 HCG27 AC016582.2 ANOS2P SIGLEC22P RP11-508N22.9 GOLGA8M MRPL35P3 HSFY2 ZNF512 ANTXRLP1 RP11-295P9.13 DEFB109D SPTLC1P1 RP11-404P21.9 RPSAP41 RP11-885B4.2 RP11-236F9.2 RP11-77K12.5 RP11-266K4.1 H3P4 PFN1P8 MIPEPP3
HCG22 RP11-795F19.5 PFN1P3 BMS1P4 TRBV27 RP11-505K9.4 AP002884.2 PIK3R6 ZNF705A DEFB109A TRGV1 RP4-614O4.11 ARSLP1 RP11-848G14.2 INHCAP RP11-697N18.3 BMS1P21 AC243587.1 HMGN2P5 PKD1L3 SMURF2P1 RP11-369J21.13 RP13-33H18.1 AC130709.1 TAS2R12P
RPL23AP53 IFITM4P PHF24 RP11-55J15.2 RP11-1221G12.2 CTD-2285G11.1 RP11-403I13.9 MBL1P TDH PGBD4P3 OR5BK1P RP11-23J9.7 AGAP10P ZNF705EP RP11-474N8.9 RP11-472I20.5 FAM187B2P RSU1P3 RP11-123K3.4 RP5-937E21.8 RP11-301M17.1 BMS1P7 GLUD1P2 ULK4P2 SPDYE18
BLID RP4-777O23.3 MRPS31P4 RP1-37E16.12 CTXN2 FAM90A2P RP11-81A22.5 CEP164P1 RRN3P2 ATE1OSP RP11-1223D19.2 TSTD3P RPL23AP34 GLUD1P3 CCL27 NUP210P3 RP11-274B21.13 PTCHD3P1 RP11-586K12.13 RP11-12A20.11 RP11-193F5.4 TBC1D26 RP11-407P15.1 RP11-403I13.4 RP11-231C14.6
PARGP1 RP1-302G2.5 RP11-903H12.5 XX-FW81066F1.2 ADAM21 TEX12 AC018804.6 WASHC2FP MBL3P ZBTB32 AC023908.1 OR7E12P LA16C-306E5.2 RP11-15B24.3 OR2C3 AC055876.1 SRP54-AS1 TSSK1B CTD-2207L17.1 RP11-343C2.9 TRGV5 RP11-727A23.8 RP11-403F21.4 AC092835.2 RP11-529I21.2
RNASE4 MISFA AC007272.3 TPTE2P3 KIZ STRIP1 MYOT RP3-465N24.5 LINC00674 FAM86FP FAM86HP CH17-13I23.3 RP11-574K11.31 SHISA6 SUGT1P1 BMS1P3 CCDC150P1 SIGLEC16 RP11-672F9.1 RP11-756A22.7 RP11-84A14.6 RP11-244K5.6 RPS10P2 NFATC3 AC009120.3
HMGN2P28 RP11-458D21.5 PPP1R2 KLRA1P NKAPP1 YTHDF3 UBE2L2 RP11-340E6.1 REP15 OR5AH1P RP5-1173I20.1 RPL23AP1 FAM90A1 ULK4P1 AC090958.5 RPS4XP16 AC007875.2 RP11-844P9.2 ZNF137P CTD-2666L21.1 EEF1DP7 AC027682.1 OR52V1P VPS11 OR2A1
TRGV3 AC213203.1 RP11-145E5.5 SYNJ2BP-COX16 RP11-58C22.1 RP11-763B22.3 RP11-113D6.10 RPS21P4 CSPG4P5 PRSS51 OR7E13P RP11-157L3.6 RP11-342A23.1 AC010547.9 RP11-73B2.6 RNASE3 RPL23AP51 FAM91A3P RP11-419C5.2 RP11-119D9.4 C3orf86P PGA5 CHMP4A TRGV4 AL365273.1
OR8T1P CSNK1G1 RP11-192N10.2 MICE CC2D2B CSAG2 ANG CR848007.2 RP11-15H20.8 ZNF550 ZCCHC18 RP11-495P10.10 XXBAC-BPG181B23.6 BTNL10P KRTAP5-2 SERTM2 SULT1A3 RP11-69H7.2 GCSHP3 RP11-478C6.2 GS1-259H13.13 RP3-370M22.8 CYP2G1P RP11-23J9.6 SVIL2P
KCNK4 RP11-727A23.1 NPIPB1P IFNWP19 RP11-27I1.4 GPR146 FGF10 BTG1P1 CCDC180 ZNF337 RPS3AP34 PTMAP4 C14orf180 IGHE LMO7DN RP11-551L14.8 POM121L9P AC004381.8 HLA-J GJA9 SRD5A2 RP11-454P7.3 UBXN8 RP11-96L14.7 AGAP13P
DCP1A HMGN2P35 CHRM1 RNASE2 CYP4F25P BMS1P12 AC144568.4 RP11-134G8.6 SLC30A5 AL135791.1 RP11-353N4.5 GLUD1P6 HEATR4 OR7E47P ZNRF2P2 TRIOBP BBOF1 RP11-605P22.1 RP11-453E17.3 RAB40A PRR13P2 ACYP2 WASHC2EP RP11-119F19.4 RP11-108M9.5

Transcription factor: ZFP90 (ZFP90 zinc finger protein)
